Organism: Drosophila melanogaster
Source: Alliance of Genome Resources curated wild-type expression

Genes expressed here (60):
- AdamTS-A (ADAM metallopeptidase with thrombospondin type 1 motif A): (embryonic stage 14, RNA in situ) PMID:23536567
- aop (anterior open): (embryonic stage 14, immunohistochemistry) PMID:23444354
- apn (apnoia): (embryonic stage 15, immunohistochemistry) PMID:30645584; (embryonic stage 15, RNA in situ) PMID:30645584; 2 more
- btl (breathless): (third instar larval stage, immunohistochemistry) PMID:20940225
- Cda4 (Chitin deacetylase-like 4): (embryonic stage 15, RNA in situ); (embryonic stage 13, RNA in situ); 2 more
- CG11686 (uncharacterized protein): (embryonic stage 16, RNA in situ); (embryonic stage 13, RNA in situ); 2 more
- CG11905 (uncharacterized protein): (embryonic stage 13, RNA in situ); (embryonic stage 15, RNA in situ); 2 more
- CG12009 (uncharacterized protein): (embryonic stage 15, RNA in situ); (embryonic stage 13, RNA in situ); 2 more
- CG12206 (uncharacterized protein): (embryonic stage 16, RNA in situ); (embryonic stage 14, RNA in situ); 2 more
- CG12723 (uncharacterized protein): (embryonic stage 14, RNA in situ); (embryonic stage 16, RNA in situ); 2 more
- CG13049 (uncharacterized protein): (embryonic stage 15, RNA in situ); (embryonic stage 14, RNA in situ); 2 more
- CG13627 (uncharacterized protein): (embryonic stage 15, RNA in situ); (embryonic stage 14, RNA in situ); 2 more
- CG16798 (uncharacterized protein): (embryonic stage 16, RNA in situ); (embryonic stage 14, RNA in situ); 2 more
- CG16959 (uncharacterized protein): (embryonic stage 14, RNA in situ); (embryonic stage 13, RNA in situ); 2 more
- CG17121 (uncharacterized protein): (embryonic stage 16, RNA in situ); (embryonic stage 14, RNA in situ); 2 more
- CG31145 (uncharacterized protein): (embryonic stage 14, RNA in situ); (embryonic stage 15, RNA in situ); 2 more
- CG31523 (uncharacterized protein): (embryonic stage 16, RNA in situ); (embryonic stage 13, RNA in situ); 2 more
- CG32548 (uncharacterized protein): (embryonic stage 14, RNA in situ); (embryonic stage 13, RNA in situ); 2 more
- CG3376 (uncharacterized protein): (embryonic stage 16, RNA in situ); (embryonic stage 13, RNA in situ); 2 more
- CG3777 (uncharacterized protein): (embryonic stage 13, RNA in situ); (embryonic stage 14, RNA in situ); 2 more
- CG4115 (uncharacterized protein): (embryonic stage 16, RNA in situ); (embryonic stage 13, RNA in situ); 2 more
- CG42673 (uncharacterized protein): (embryonic stage 16, RNA in situ); (embryonic stage 14, RNA in situ); 2 more
- CG4702 (uncharacterized protein): (embryonic stage 14, RNA in situ); (embryonic stage 15, RNA in situ); 2 more
- CG6847 (uncharacterized protein): (embryonic stage 14, RNA in situ); (embryonic stage 15, RNA in situ); 2 more
- CG9812 (uncharacterized protein): (embryonic stage 16, RNA in situ); (embryonic stage 15, RNA in situ); 2 more
- Cpr51A (Cuticular protein 51A): (embryonic stage 15, RNA in situ); (embryonic stage 13, RNA in situ); 2 more
- crok (crooked): (embryonic stage 13, immunohistochemistry) PMID:20570942; (embryonic stage 16, RNA in situ) PMID:20570942; 14 more
- Cyp301a1 (Cytochrome P450 301a1): (embryonic stage 16, RNA in situ); (embryonic stage 15, RNA in situ); 2 more
- Cyp313b1 (Cytochrome P450 313b1): (embryonic stage 15, RNA in situ); (embryonic stage 14, RNA in situ); 2 more
- cysu (Curly Su): (embryonic stage 15, RNA in situ); (embryonic stage 13, RNA in situ); 2 more
- ed (echinoid): (embryonic stage 16, RNA in situ); (embryonic stage 14, RNA in situ); 2 more
- exp (expansion): (dorsal closure stage, RNA in situ) PMID:24973580; (embryonic stage 16, RNA in situ) PMID:24973580; 19 more
- Gnpnat (Glucosamine-phosphate N-acetyltransferase): (embryonic stage 16, RNA in situ); (embryonic stage 13, RNA in situ); 2 more
- kni (knirps): (embryonic stage 15, RNA in situ); (embryonic stage 16, RNA in situ); 3 more
- knrl (knirps-like): (embryonic stage 15, RNA in situ); (embryonic stage 13, RNA in situ); 2 more
- Lac (Lachesin): (embryonic stage 15, RNA in situ); (embryonic stage 16, RNA in situ); 2 more
- Lip1 (Lipase 1): (embryonic stage 16, RNA in situ); (embryonic stage 14, RNA in situ); 2 more
- mas (masquerade): (embryonic stage 16, RNA in situ); (embryonic stage 14, RNA in situ); 2 more
- mey (morpheyus): (embryonic stage 14, RNA in situ); (embryonic stage 15, RNA in situ); 2 more
- Mipp1 (Multiple inositol polyphosphate phosphatase 1): (embryonic stage 14, immunohistochemistry) PMID:26628373; (embryonic stage 13, immunohistochemistry) PMID:26628373; 4 more
- mmy (mummy): (embryonic stage 13, RNA in situ); (embryonic stage 16, RNA in situ); 2 more
- Nach (nach): (third instar larval stage, in situ reporter) PMID:24408434
- Nagk (N-acetylglucosamine kinase): (embryonic stage 15, RNA in situ); (embryonic stage 13, RNA in situ); 2 more
- NT1 (Neurotrophin 1): (embryonic stage 15, RNA in situ); (embryonic stage 14, RNA in situ); 2 more
- obst-A (obstructor-A): (embryonic stage 16, RNA in situ); (embryonic stage 15, RNA in situ); 2 more
- obst-B (obstructor-B): (embryonic stage 15, RNA in situ); (embryonic stage 13, RNA in situ); 2 more
- Osi15 (Osiris 15): (embryonic stage 13, RNA in situ); (embryonic stage 16, RNA in situ); 2 more
- Osi20 (Osiris 20): (embryonic stage 13, RNA in situ); (embryonic stage 14, RNA in situ); 2 more
- Osi9 (Osiris 9): (embryonic stage 16, RNA in situ); (embryonic stage 14, RNA in situ); 2 more
- peb (pebbled): (third instar larval stage, immunohistochemistry) PMID:20940225
- salr (spalt-related): (embryonic stage 13, RNA in situ); (embryonic stage 14, RNA in situ); 2 more
- sn (singed): (embryonic stage 15, RNA in situ); (embryonic stage 16, RNA in situ); 2 more
- SP1029 (SP1029): (embryonic stage 15, RNA in situ); (embryonic stage 16, RNA in situ); 2 more
- Spn88Ea (Serpin 88Ea): (embryonic stage 16, RNA in situ); (embryonic stage 13, RNA in situ); 2 more
- ssp6 (short spindle 6): (embryonic stage 13, RNA in situ); (embryonic stage 16, RNA in situ); 2 more
- tpr (tracheal-prostasin): (embryonic stage 16, RNA in situ); (embryonic stage 14, RNA in situ); 2 more
- Vhl (von Hippel-Lindau): (embryonic stage 17, RNA in situ) PMID:10851083
- wdp (windpipe): (embryonic stage 15, RNA in situ) PMID:11804792
- wrm1 (wurmchen 1): (embryonic stage 13, RNA in situ); (embryonic stage 15, RNA in situ); 2 more
- wrm2 (wurmchen 2): (embryonic stage 14, RNA in situ); (embryonic stage 15, RNA in situ); 2 more

Structure: embryonic/larval visceral tracheal branch
Embryonic/larval trachea that branches from a transverse connective and tracheates the viscera.
Identifier: FBbt:00000296
Synonyms: k branch; larval visceral branch
Parent terms: is a embryonic/larval tracheal section; is a primary tracheal branch
